integrin-mediated signaling pathway (GO:0007229)
Gallus gallus, miEAA, GO Annotations indirect mature

microRNAs (1):
gga-miR-124a-3p
